microRNA set: NUBP2
Species: Homo sapiens
Database: miEAA, miRTarBase mature

microRNAs (2):
- hsa-let-7b-5p
- hsa-miR-26b-5p
